Organism: Homo sapiens
Source: Harmonizome dataset HumanCyc Pathways
Set type: pathway
Association: protein-pathway associations from curated pathways
Measurement: association by literature curation

Genes (18):
- CES1 (carboxylesterase 1)
- CES2 (carboxylesterase 2)
- CES4A (carboxylesterase 4A)
- CES5A (carboxylesterase 5A)
- DHRS3 (dehydrogenase/reductase 3)
- DHRS4 (dehydrogenase/reductase 4)
- DHRS9 (dehydrogenase/reductase 9)
- LIPC (lipase C, hepatic type)
- LRAT (lecithin retinol acyltransferase)
- PNLIP (pancreatic lipase)
- RBP1 (retinol binding protein 1)
- RBP2 (retinol binding protein 2)
- RBP4 (retinol binding protein 4)
- RBP5 (retinol binding protein 5)
- RDH10 (retinol dehydrogenase 10)
- RDH11 (retinol dehydrogenase 11)
- RDH12 (retinol dehydrogenase 12)
- RDH8 (retinol dehydrogenase 8)

Set: retinol biosynthesis
Link: http://humancyc.org/HUMAN/NEW-IMAGE?type=PATHWAY&object=PWY-6857
